Organism: Homo sapiens
Source: DGIdb

Targets (4):
- AR (androgen receptor): DTC
- GALR3 (galanin receptor 3): DTC
- NFE2L2 (NFE2 like bZIP transcription factor 2): DTC
- NR2F2 (nuclear receptor subfamily 2 group F member 2): DTC

Compound: PYRIDABEN
